Increased urine 4-hydroxy-2-oxoglutarate level
Homo sapiens, Human Phenotype Ontology gene annotations

The amount of 4-hydroxy-2-oxoglutarate in the urine, normalized for urine concentration, is above the upper limit of normal.

Identifier: HP:6001009
Parent terms: is a Organic aciduria

Genes with this phenotype in their diseases (1):
- HOGA1 (4-hydroxy-2-oxoglutarate aldolase 1): primary hyperoxaluria type 3 (OMIM:613616)
